# phospholipid transport (GO:0015914)

Organism: Drosophila melanogaster
Source: FlyEnrichr library GO Biological Process GeneRIF Predicted zscore
Set type: genes predicted for the term from their co-expression with genes already linked to it

Genes (98):
futsch, unc-104, sdt, chp, Cadps, Mhcl, chn, Fbxl4, CarT, Vmat, CadN, Vha100-1, Lgr1, Rop, trp, Nrx-1, trio, Usp8, Tusp, Hcs, aPKC, Eph, bchs, Lpin, gl,
fwe, norpA, Lar, retinin, Klp64D, eys, gzl, Syn, t, mle, 5-HT2B, lqf, ninaC, rut, stops, Sik2, Mob2, CG3632, wit, beta-Spec, bdl, Klp68D, Schip1, Pkn, Actbeta,
Rh6, Lrrk, Sidpn, Appl, Cow, ninaB, inaD, nSyb, per, unc-13, Rh5, Ggamma1, app, Syt1, anchor, Pph13, comt, shi, Ipk1, Rab3, Aplip1, rdgB, Pdh, hiw, Cds,
Pcf11, Shal, crc, KCNQ, wnd, hook, ths, Dfd, stmA, Ank2, par-1, Synd, DIP2, Als2, nwk, Syt4, Culd, alpha-Spec, Tnks, List, Arr2, Galphaq, CRMP
